mitotic spindle microtubule
Candida albicans SC5314, Gene Ontology annotations

Any microtubule that is part of a mitotic spindle; anchored at one spindle pole.

Identifier: GO:1990498
Parent terms: is a spindle microtubule; part of mitotic spindle
Child terms with annotated genes: mitotic spindle polar microtubule (2)
Aspect: cellular component
Evidence codes: IDA direct assay; IEA electronic annotation

Genes annotated directly (3):
- KIP1 (Kip1p): located in, IDA PMID:26354423
- MAD2 (spindle checkpoint protein): located in, IEA
- STU2: located in, IEA

Further genes annotated to more specific terms (2):
- KAR3 (Kar3p)
- DAM1 (Dam1p)
